# GOCC_WEIBEL_PALADE_BODY

Organism: Mus musculus
Source: MSigDB 2026.2.Mm, GO cellular component

Weibel-Palade body

Members (7):
Apold1 Cracr2a Ece1 Edn1 Rab27a Unc13d Vwf

Exact source: GO:0033093
